Organism: Xenopus laevis
Source: Gene Ontology annotations
Aspect: molecular function
Evidence codes: IEA electronic annotation

Genes annotated directly (1):
- cdk5rap1.L (CDK5 regulatory subunit associated protein 1 L homeolog): enables, IEA

GO term: tRNA-2-methylthio-N(6)-dimethylallyladenosine(37) synthase activity
Catalysis of the reaction: N(6)-dimethylallyladenosine(37) in tRNA + [sulfur carrier]-SH + AH2 + 2 S-adenosyl-L-methionine = 2-methylsulfanyl-N(6)-dimethylallyladenosine(37) in tRNA + [sulfur carrier]-H + 5'-deoxyadenosine + L-methionine + A + S-adenosyl-L-homocysteine + 2 H+.
Identifier: GO:0035597
Synonyms: i6A methylthiotransferase activity; N6-isopentenyladenosine methylthiotransferase activity; tRNA-2-methylthio-N(6)-dimethylallyladenosine synthase activity
Parent terms: is a methylthiotransferase activity; is a catalytic activity, acting on a tRNA
